# MP_ABNORMAL_BROWN_ADIPOSE_TISSUE_THERMOGENESIS

Organism: Mus musculus
Source: MSigDB 2026.2.Mm, Mammalian Phenotype Ontology

any anomaly in the process of heat production in brown adipocytes

Members (14):
Letmd1, C2cd5, Hacd2, G0s2, Taf7l, Selenov, Ccdc92, Acot11, Igf2bp2, Slc25a48, Prkg1, Fgf21, Oma1, Npffr2

Exact source: MP:0011699
